Organism: Homo sapiens
Source: miEAA, GO Annotations indirect mature

microRNAs (27):
- hsa-miR-4747-3p
- hsa-miR-6083
- hsa-miR-6752-3p
- hsa-miR-7106-3p
- hsa-miR-32-5p
- hsa-miR-18a-3p
- hsa-miR-5011-5p
- hsa-miR-1277-5p
- hsa-miR-7113-3p
- hsa-miR-642a-5p
- hsa-miR-21-5p
- hsa-miR-6886-3p
- hsa-miR-488-5p
- hsa-miR-218-5p
- hsa-miR-423-5p
- hsa-miR-1-3p
- hsa-miR-6891-3p
- hsa-miR-190a-3p
- hsa-miR-4290
- hsa-miR-92a-3p
- hsa-miR-6806-5p
- hsa-miR-452-3p
- hsa-miR-92b-3p
- hsa-miR-6734-3p
- hsa-miR-6072
- hsa-miR-335-5p
- hsa-miR-938

microRNA set: nitric-oxide synthase inhibitor activity (GO:0036487)
